NREM parasomnia
Homo sapiens, Human Phenotype Ontology gene annotations

A parasomnia that occurs during non-rapid eye movement (NREM) sleep.

Identifier: HP:0025235
Synonyms: Disturbance in NREM; Non-rapid eye movement parasomnia
Parent terms: is a Parasomnia
Child terms with annotated genes: Sleep walking (7); Sleep terror (4)

Genes with this phenotype in their diseases (15):
- CABP4 (calcium binding protein 4): Sleep-related hypermotor epilepsy (ORPHA:98784, very rare)
- P2RY11 (purinergic receptor P2Y11): Narcolepsy type 1 (ORPHA:2073, frequent)
- DEPDC5 (DEP domain containing 5, GATOR1 subcomplex subunit): Sleep-related hypermotor epilepsy (ORPHA:98784, very rare)
- TNFSF4 (TNF superfamily member 4): Narcolepsy type 1 (ORPHA:2073, frequent)
- CHRNA4 (cholinergic receptor nicotinic alpha 4 subunit): Sleep-related hypermotor epilepsy (ORPHA:98784, very rare)
- ZNF365 (zinc finger protein 365): Narcolepsy type 1 (ORPHA:2073, frequent)
- MOG (myelin oligodendrocyte glycoprotein): Narcolepsy type 1 (ORPHA:2073, frequent)
- HCRT (hypocretin neuropeptide precursor): Narcolepsy type 1 (ORPHA:2073, frequent)
- CRH (corticotropin releasing hormone): Sleep-related hypermotor epilepsy (ORPHA:98784, very rare)
- CTSH (cathepsin H): Narcolepsy type 1 (ORPHA:2073, frequent)
- HLA-DQB1 (major histocompatibility complex, class II, DQ beta 1): Narcolepsy type 1 (ORPHA:2073, frequent)
- HLA-DRB1 (major histocompatibility complex, class II, DR beta 1): Narcolepsy type 1 (ORPHA:2073, frequent)
- CHRNB2 (cholinergic receptor nicotinic beta 2 subunit): Sleep-related hypermotor epilepsy (ORPHA:98784, very rare)
- KCNT1 (potassium sodium-activated channel subfamily T member 1): Sleep-related hypermotor epilepsy (ORPHA:98784, very rare)
- CHRNA2 (cholinergic receptor nicotinic alpha 2 subunit): Sleep-related hypermotor epilepsy (ORPHA:98784, very rare)

Further genes annotated to more specific terms (4):
- MSL2 (MSL complex subunit 2)
- MTFMT (mitochondrial methionyl-tRNA formyltransferase)
- SLC25A13 (solute carrier family 25 member 13)
- SMO (smoothened, frizzled class receptor)
